Relations of Homo sapiens NSUN4 in curated interaction databases, through Pathway Commons

NSUN4 interacts with ACSM5 (BioGRID) [PMID 33961781]; AK4 (BioGRID) [PMID 33961781]; AMACR (BioGRID) [PMID 33961781]; ARIH1 (BioGRID) [PMID 27565346]; ATP5F1B (IntAct) [PMID 28892042]; AURKAIP1 (IntAct/BioGRID) [PMID 28514442, 33961781]; BIRC5 (DIP) [PMID 27389535]; BPNT1 (IntAct/BioGRID) [PMID 28514442, 33961781]; C1QBP (IntAct) [PMID 28892042]; CA10 (IntAct/BioGRID) [PMID 26186194, 28514442, 33961781]; CHST7 (BioGRID) [PMID 33961781]; CLPP (DIP) [PMID 27389535]; COQ7 (DIP) [PMID 27389535]; DDX28 (IntAct) [PMID 28892042]; DENR (IntAct/BioGRID) [PMID 28514442, 33961781]; DLAT (IntAct) [PMID 28892042]; DLD (IntAct) [PMID 28892042]; DLST (IntAct) [PMID 28892042]; DNAJC19 (DIP) [PMID 27389535]; DPF2 (BioGRID) [PMID 28533407]; ELAVL1 (BioGRID) [PMID 19322201]; ERAL1 (IntAct) [PMID 28892042]; ESR1 (IntAct/BioGRID) [PMID 31527615]; ESR2 (BioGRID) [PMID 29509190]; EWSR1 (IntAct/BioGRID/HPRD) [PMID 16189514].
NSUN4 interacts with FAHD1 (BioGRID) [PMID 33961781]; FASTKD2 (IntAct) [PMID 28892042]; FBXO32 (BioGRID) [PMID 33462405]; FGF8 (IntAct/BioGRID) [PMID 28514442, 33961781]; FOXA1 (BioGRID) [PMID 30572598]; FOXL2 (IntAct/BioGRID) [PMID 25609649]; FTSJ3 (BioGRID) [PMID 33961781]; GPX4 (DIP) [PMID 27389535]; H1-2 (BioGRID) [PMID 33961781]; H1-4 (BioGRID) [PMID 33961781]; H1-7 (BioGRID) [PMID 33961781]; HADHA (IntAct) [PMID 28892042]; HDGFL2 (BioGRID) [PMID 33961781]; HSPA5 (IntAct) [PMID 28892042]; HSPA9 (IntAct) [PMID 28892042]; HSPD1 (IntAct/BioGRID) [PMID 28514442, 28892042, 29568061, 33961781]; INSL3 (IntAct/BioGRID) [PMID 26186194, 28514442, 33961781]; KBTBD7 (IntAct/BioGRID) [PMID 20562859, 26496610, 28514442, 33961781]; LRPPRC (IntAct) [PMID 28892042]; LYAR (BioGRID) [PMID 33961781]; MAGEA11 (IntAct/BioGRID/HPRD) [PMID 16189514]; MAGEA9 (BioGRID) [PMID 33961781]; MAGEA9B (BioGRID) [PMID 33961781]; MAGEB2 (BioGRID) [PMID 33961781]; MALSU1 (IntAct) [PMID 28892042].
NSUN4 interacts with MCAT (IntAct) [PMID 28892042]; MIEF1 (IntAct) [PMID 28892042]; MND1 (IntAct/BioGRID) [PMID 28514442, 33961781]; MRM3 (IntAct) [PMID 28892042]; MRPL58 (IntAct/BioGRID) [PMID 20186120]; MRPS2 (BioGRID) [PMID 33961781]; MRPS24 (BioGRID) [PMID 33961781]; MTERF3 (IntAct) [PMID 28892042]; MTERF4 (IntAct/DIP) [PMID 22949673, 23022348, 28892042]; MTG2 (IntAct) [PMID 28892042]; MYBBP1A (BioGRID) [PMID 33961781]; MYEF2 (IntAct/BioGRID) [PMID 26496610]; NDUFAB1 (IntAct) [PMID 28892042]; NDUFS7 (BioGRID) [PMID 33961781]; NEIL1 (BioGRID) [PMID 33961781]; NIPSNAP3A (BioGRID) [PMID 33961781]; NKAPD1 (IntAct/BioGRID) [PMID 28514442, 33961781]; NOA1 (IntAct) [PMID 28892042]; NPM3 (BioGRID) [PMID 33961781]; OGDH (IntAct) [PMID 28892042]; PDHA1 (IntAct) [PMID 28892042]; PDHB (IntAct) [PMID 28892042]; PDK1 (IntAct) [PMID 28892042]; PDK2 (IntAct) [PMID 28892042]; PDK3 (IntAct) [PMID 28892042].
NSUN4 interacts with PHKG2 (IntAct/BioGRID) [PMID 26496610]; POLRMT (IntAct) [PMID 28892042]; PRKRA (BioGRID) [PMID 33961781]; PTCD1 (IntAct/DIP) [PMID 27389535, 28892042]; PTEN (IntAct) [PMID 34591642]; RAB11B (DIP) [PMID 27389535]; REXO4 (BioGRID) [PMID 33961781]; RPL13 (IntAct/BioGRID) [PMID 26186194, 28514442, 33961781]; RPL15 (BioGRID) [PMID 33961781]; RPL18 (IntAct/BioGRID) [PMID 28514442, 33961781]; RPL28 (BioGRID) [PMID 33961781]; RPL30 (IntAct/BioGRID) [PMID 28514442, 33961781]; RPL36 (BioGRID) [PMID 33961781]; RPLP0 (BioGRID) [PMID 33961781]; RRP8 (BioGRID) [PMID 33961781]; SLC25A10 (BioGRID) [PMID 33961781]; SLC25A41 (IntAct/BioGRID) [PMID 26186194, 28514442, 33961781]; SLIRP (IntAct) [PMID 28892042]; SPDL1 (BioGRID) [PMID 30258100]; SQSTM1 (IntAct/BioGRID) [PMID 20562859, 26043024]; SRP14 (BioGRID) [PMID 33961781]; SRSF4 (BioGRID) [PMID 33961781]; SRSF5 (BioGRID) [PMID 33961781]; SSMEM1 (IntAct/BioGRID) [PMID 28514442, 33961781]; SURF6 (BioGRID) [PMID 33961781].
NSUN4 interacts with TAFAZZIN (BioGRID) [PMID 33961781]; TFB1M (IntAct) [PMID 28892042]; TIPARP (BioGRID) [PMID 35439318]; TMED10 (BioGRID) [PMID 35271311]; TMEM192 (BioGRID) [PMID 33545068]; TRIM43 (BioGRID) [PMID 33961781]; TRIM67 (BioGRID) [PMID 36215168]; TRMU (BioGRID) [PMID 33961781]; UQCRFS1 (BioGRID) [PMID 33961781]; VAPB (BioGRID) [PMID 34948065]; YARS2 (IntAct/BioGRID) [PMID 28892042, 33961781]; YBX1 (IntAct) [PMID 28892042]; YWHAH (IntAct/BioGRID) [PMID 26496610]; ZNF131 (BioGRID) [PMID 26841866]; ZNF324B (IntAct/BioGRID) [PMID 28514442, 33961781]; ZRANB1 (BioGRID) [PMID 35944360].
NSUN4 is affected by S-adenosyl-L-methionine (IntAct) [PMID 14681455, 22949673, 34315873, 34609277].
NSUN4 is in a complex with MTERF4 (IntAct) [PMID 14681455, 22949673, 34315873, 34609277].